# GOBP_REGULATION_OF_RECEPTOR_SIGNALING_PATHWAY_VIA_STAT

Organism: Homo sapiens
Source: MSigDB 2026.2.Hs, GO biological process

regulation of receptor signaling pathway via STAT

Members (104):
ADIPOR1, BCL3, CALM1, CAMK2A, CAV1, CCL5, CISH, CLEC12B, CPAP, CRLF2, CRLF3, CSF2RA, CSH1, CSH2, CSHL1, CYP1B1, DOT1L, EGF, EP300, EPHB2, ERBB4, ERCC6, F2, F2R, GADD45A,
GBP7, GH1, GH2, GHR, HES1, HES5, HGS, HMGA2, IFNAR1, IFNAR2, IFNG, IFNL1, IL10, IL10RA, IL10RB, IL12A, IL12B, IL12RB1, IL12RB2, IL23A, IL23R, IL26, IL2RG, IL5, IL6,
IL7, IL7R, JAK2, JAK3, KIT, LEP, LEPROT, LIF, MGAT5, MIR125A, MIR125B1, MIR146A, MIR149, MIR221, MIR340, MIR519A1, MIR874, MIR9-1, MIR99A, MIRLET7C, MIRLET7E, MST1, MST1L, NF2, NLK,
NMI, NOTCH1, OCIAD1, OCIAD2, PARP14, PIAS1, PIAS2, PIAS3, PIAS4, PIBF1, PIGU, PPARG, PRL, PRLR, PTK2B, PTK6, PTPN2, PTPRC, PTPRT, RAC1, SH2B3, SOCS1, SOCS2, SOCS3, TGFB1,
TSLP, USP1, VHL, WDR48

Exact source: GO:1904892
